Organism: Mus musculus
Source: MSigDB 2026.2.Mm, Mammalian Phenotype Ontology

Members (14):
- Pln (phospholamban)
- Scn5a (sodium channel, voltage-gated, type V, alpha)
- Cacna1d (calcium channel, voltage-dependent, L type, alpha 1D subunit)
- Mir1a-1 (microRNA 1a-1)
- Tbx3 (T-box 3)
- Des (desmin)
- Ryr2 (ryanodine receptor 2, cardiac)
- Ace (angiotensin I converting enzyme)
- Rbm20 (RNA binding motif protein 20)
- Mypn (myopalladin)
- Nup155 (nucleoporin 155)
- Fkbp1b (FK506 binding protein 1b)
- Pitx2 (paired-like homeodomain transcription factor 2)
- Gla (galactosidase, alpha)

Gene list: MP_SUPRAVENTRICULAR_ARRHYTHMIA
any type of irregular cardiac rhythm originating above the heart ventricles, typically arising from the atria or the atrioventricular node
Exact source: MP:0031714
